lymphoid leukemia
Xenopus laevis, Alliance of Genome Resources disease annotations

A leukemia that has material basis in a B-cell or T-cell lineage involving primarily the bone marrow and the peripheral blood.

Identifier: DOID:1037
Synonyms: lymphoblastic leukaemia; lymphocytic leukaemia; lymphocytic leukemia; lymphocytic leukemias; lymphoid leukemias
Parent terms: is a lymphoma; is a leukemia
Child terms with annotated genes: aggressive NK-cell leukemia (2); prolymphocytic leukemia (1); chronic lymphocytic leukemia (18); acute leukemia (184)
Evidence codes: IEA electronic annotation

Associated genes (8):
- eng.L (endoglin L homeolog): marker via orthology, IEA based on ENG (Hsa)
- eng.S (endoglin S homeolog): marker via orthology, IEA based on ENG (Hsa)
- etv6.L (ETS variant transcription factor 6 L homeolog): implicated via orthology, IEA based on ETV6 (Hsa)
- etv6.S (ETS variant transcription factor 6 S homeolog): implicated via orthology, IEA based on ETV6 (Hsa)
- gsr.L (glutathione reductase L homeolog): marker via orthology, IEA based on GSR (Hsa)
- gstm1.S (glutathione S-transferase mu 1 S homeolog): implicated via orthology, IEA based on GSTM1 (Hsa)
- gstp1.L (glutathione S-transferase pi 1 L homeolog): implicated via orthology, IEA based on GSTP1 (Hsa)
- gstt1.L (glutathione S-transferase theta 1 L homeolog): implicated via orthology, IEA based on GSTT1 (Hsa)

Further genes annotated to more specific terms (186):
abcc2.L, abcg2.L, abcg2.S, abl1.L, abl1.S, abo.2.L, abo.3.L, abo.4.L, abop.L, aicda.L, aicda.S, ak3.L, ak3.S, akr1c3.L, apoe.L, apoe.S, bax.L, bax.S, bcl11a.L, bcl11a.S, bcl2.L, bcl2.S, bcr.L, bcr.S, brd2.S,
btk.L, cast.L, cast.S, cbl.L, cbl.S, ccdc50.L, ccdc50.S, ccnd1.L, ccnd1.S, cd40.L, cd40.S, cd40lg.L, cd40lg.S, cd79b.L, cd86.L, cd86.S, cfb.L, cfb.S, crebbp.L, crebbp.S, csf3.L, csf3.S, ctcf.L, ctcf.S, ctla4.L,
ctla4.S, cxcr4.L, cxcr4.S, cyba.L, cyba.S, cyp1a1.L, cyp1a1.S, cyp2b6.L, cyp2d6.S, cyp3a5.L, dhfr.L, dkc1.L, dnmt3a.L, dnmt3a.S, dntt.L, dot1l.L, dot1l.S, dpyd.L, ephx1.L, ephx1.S, ercc1.L, ercc2.L, f13a1.L, f13a1.S, f3.L,
f3.S, fas.S, fga.L, fga.S, flt3.L, flt3.S, foxp3.L, foxp3.S, gfi1b.L, gh1.L, gh1.S, gnas.L, gnas.S, gnb1.L, gnb1.S, gpi.L, gpi.S, gpx1.L, gpx1.S, hdac1.L, hdac1.S, hdac2.L, hdac2.S, hdac4.L, hdac4.S,
hk1.L, hk1.S, hmga2.L, hmga2.S, ifng.L, ifng.S, ikzf1.L, ikzf1.S, il10.L, il10.S, il1b.L, il1b.S, il6.L, il6.S, irf4.L, irf4.S, itpa.L, itpa.S, jak1.L, jak1.S, jak3.L, kdm2b.L, kdm2b.S, kdm3b.L, kdm3b.S,
kdm6a.L, kdm6a.S, krasl.L, krasl.S, lyl1.L, lyl1.S, ms4a1.L, mthfr.L, mthfr.S, mtr.L, mtrr.L, myb.L, myb.S, myc.L, myc.S, nbn.L, nos3.L, notch1.L, notch1.S, nqo1.L, nras.L, nup214.L, pax5.L, pax5.S, pdgfra.L,
pdgfra.S, pecam1.L, pecam1.S, ptpn22.L, ror1.L, ror1.S, rpl11.L, rpl11.S, rpl5.L, rpl5.S, snrpe.L, snrpe.S, stat3.L, stat5b.L, stat5b.S, tal1.L, tal1.S, tal2.S, tcn2.L, tcn2.S, tert.L, tes.L, tes.S, tlx1.L, tlx1.S,
tm9sf2.L, tm9sf2.S, tnf.L, tnf.S, tp53.L, tp53.S, tpmt.L, ttc12.L, tyms.L, xrcc1.L, xrcc1.S
